negative regulation of retrograde protein transport, ER to cytosol
Mus musculus, Gene Ontology annotations

Any process that stops, prevents or reduces the frequency, rate or extent of retrograde protein transport, ER to cytosol.

Identifier: GO:1904153
Synonyms: down regulation of protein dislocation from ER; down regulation of retrograde protein transport, endoplasmic reticulum to cytosol; down regulation of retrograde protein transport, ER to cytosol; down-regulation of protein dislocation from ER; down-regulation of retrograde protein transport, endoplasmic reticulum to cytosol; down-regulation of retrograde protein transport, ER to cytosol
Parent terms: is a negative regulation of protein transport; is a regulation of retrograde protein transport, ER to cytosol
Regulates: negatively regulates retrograde protein transport, ER to cytosol
Aspect: biological process
Evidence codes: IBA biological aspect of ancestor; IEA electronic annotation; ISO sequence orthology

Genes annotated directly (2):
- Os9 (amplified in osteosarcoma): involved in, ISO
- Svip (small VCP/p97-interacting protein): involved in, IBA; ISO

Genes annotated directly: involved in, IEA; ISO (7):
Ubac2, Ube2j1, Yod1, Erlec1, Derl3, Ube2g2, Derl2
